# fingerprinting

Organism: Homo sapiens
Source: Harmonizome dataset GeneRIF Biological Term Annotations
Set type: biological term
Association: gene-biological term associations from literature-supported statements describing functions of genes
Measurement: association by literature curation

Genes (7):
ACAN, CKB, CTCFL, GLUL, MCAM, UCHL1, ZNF136
